Phenotype: normal mitotic spindle elongation
Species: Schizosaccharomyces pombe
Database: PomBase single-locus phenotype annotations
Description: A spindle phenotype in which mitotic spindle elongation, i.e. the process of lengthening the distance between poles of the mitotic spindle, is normal (i.e. indistinguishable from wild type).
Identifier: FYPO:0004396
Synonyms: normal mitotic spindle elongation during vegetative growth; normal spindle elongation during mitosis
Parent terms: is a normal cellular process during vegetative growth
Child terms with annotated genes: normal rate of mitotic spindle elongation (19)

Genes whose perturbation gives this phenotype (6):
- nuf2 (protein Nuf2): nuf2delta (deletion, microscopy) PMID:11685532; nuf2-2 (unknown, Not assayed or wild type, microscopy) PMID:11685532; nuf2-3 (unknown, Not assayed or wild type, microscopy) PMID:11685532; 2 more
- ark1 (aurora kinase): ark1-as3 (amino_acid_mutation, Not assayed or wild type, microscopy) PMID:21540296
- cnd1 (condensin complex non-SMC subunit Cnd1): cnd1::ura4+ (disruption, Not assayed or wild type, cell growth assay) PMID:10485849
- bub3 (mitotic spindle checkpoint WD repeat protein Bub3): bub3delta (deletion, microscopy) PMID:19680287
- alp7 (kinetochore-associated protein Alp7): alp7+ (wild_type, Overexpression, cell growth assay) PMID:17579515
- dim1 (U4/U6-U5 snRNP complex subunit Dim1): dim1-35 (amino_acid_mutation, Not assayed or wild type, microscopy) PMID:9182666

Further genes annotated to more specific terms (19):
ase1, asp1, cut7, dcn1, dhc1, dis1, gfh1, klp2, klp3, klp5, klp6, klp8, mto1, pcp1, pkl1, ppc89, shk1, skp1, tea2
